carbohydrate metabolic process
Danio rerio, ZFIN single-gene phenotypes, by affected structure or process

The chemical reactions and pathways involving carbohydrates, any of a group of organic compounds based of the general formula Cx(H2O)y.

Identifier: GO:0005975
Synonyms: carbohydrate metabolism
Parent terms: is a primary metabolic process
Child terms with annotated genes: polysaccharide metabolic process (1); monosaccharide metabolic process (3); carbohydrate biosynthetic process (1); carbohydrate catabolic process (6)
Aspect: biological process

Genes whose perturbation gives this phenotype (1):
- nr3c1 (nuclear receptor subfamily 3, group C, member 1 (glucocorticoid receptor)): (disrupted) AB/TL + MO7-nr3c1 ZDB-PUB-150311-2

Further genes annotated to more specific terms (8):
cox7a1, etfdh, gmds, mpi, pdx1, pparab, scn1lab, unm_m73
